FAM106A (Homo sapiens): relations recorded in MSigDB transcription factor motif sets

FAM106A has its expression controlled by ETS2; GATA1; LMO2; ZEB1.